SLC23A1 (Homo sapiens): relations recorded in MSigDB transcription factor motif sets

SLC23A1 has its expression controlled by CEBPA; HNF1A.